# hsa-miR-1537

Organism: Homo sapiens
Source: Enrichr library TargetScan microRNA 2017
Set type: predicted targets of a microRNA
Resource: http://www.targetscan.org/

Genes (510):
ACADL, ACSL4, ACVR1B, ADAM10, ADAM19, ADAMTS2, ADAMTSL4, ADARB1, ADCY7, ADGRL3, ADH5, ADRA1A, AEBP2, AFAP1, AGFG2, AHSA2P, AKNA, AKT3, AKTIP, ALDH4A1, AMZ1, ANKH, ANKRD18A, ANKRD22, ANKS1B,
ANTXR1, AQP1, ARF3, ARHGAP11A, ARHGEF3, ARHGEF7, ARIH1, ARL3, ARMCX3, ARPP19, ARRDC5, ASTN2, ATF2, ATF7, ATP10B, ATP11C, ATP4B, ATRN, BACH2, BAGE, BAHCC1, BAK1, BARD1, BBS5, BCCIP,
BICRA, BMP7, BPNT2, BTG1, C17orf75, CAB39, CALN1, CAPN2, CAPZA2, CARHSP1, CASP2, CBX5, CCM2L, CCND1, CD164, CD36, CD8B, CDC14B, CDH13, CDKN2B, CEBPB, CELSR1, CEMIP, CERK, CFAP20,
CFTR, CHRFAM7A, CHRNA7, CLEC2D, CLIP2, CLNK, CLTCL1, CLU, CLYBL, CMKLR1, CNN2, CNOT6L, COA7, COL5A1, CPD, CPSF7, CPXM1, CRABP1, CREBRF, CRIP2, CSE1L, CTIF, CTNNBIP1, CTSC, CXCR1,
CXCR2, CYP27B1, DAG1, DAGLA, DBX2, DDX3Y, DELE1, DENND11, DENND4C, DGCR2, DIO2, DIRC1, DISC1, DNAJC10, DNAJC16, DNAJC24, DNAL1, DOCK10, DPP8, DTNA, DTNBP1, EDARADD, EEIG2, EGLN3, EHF,
EIF2AK3, EIF2B1, ELK1, ELP5, EMSY, EPG5, EPHB2, ERAP1, EREG, ERP44, ETV1, EVC2, EVL, EXD2, EZH1, FAM167A, FARP1, FAXDC2, FBLN5, FBXL18, FBXL19, FBXO44, FCN2, FDFT1, FGF9,
FGFR3, FHOD3, FMN1, FMNL3, FNTA, FOXK1, FOXL2, FOXM1, FRAT2, FUT3, FZD1, FZD8, GADL1, GALR1, GATC, GDI2, GIT2, GLIS3, GNAO1, GNAQ, GNG2, GRHL1, GRIN2A, GRM1, GRPR,
GRSF1, GRWD1, GTPBP8, HAND2, HDAC4, HELZ, HEPACAM, HIPK2, HIVEP2, HLA-DOA, HLX, HMGB1, HSD17B12, HTR2A, HUNK, IFNLR1, IGSF21, IKBKB, IL17RA, IL19, IL6R, INO80D, INPP4A, INPP5B, INSR,
IRF8, ITGA2, ITGA6, JADE1, JAGN1, JRK, KCNJ8, KCTD10, KCTD21, KIAA0319, KIAA0408, KIF24, KLC2, KLF11, KLF8, KLHL26, KLHL28, KLRD1, LDB2, LDB3, LGR5, LIFR, LINC02693, LITAF, LPIN1,
LPP, LRP12, LRP1B, LRRC47, LRRC56, LRRN1, LRRN4CL, LRRTM3, LRTOMT, LSG1, LSS, LUZP2, MAGEB6, MANBAL, MAP3K1, MARK4, MAU2, MECP2, MECR, MEF2A, MEOX2, METAP1D, METTL8, MEX3C, MIA2,
MIF, MIPOL1, MITF, MKLN1, MMP16, MORF4L2, MPHOSPH8, MTCL3, MTMR3, MYOG, N4BP2L2, NAIF1, NALCN, NANOS1, NATD1, NAXD, NEB, NEDD4L, NFIB, NKAPD1, NKRF, NPC1, NPDC1, NR5A1, NSD2,
NSMAF, OPA3, OPRK1, ORAI2, OSBP, OTUD7B, OXCT1, OXNAD1, OXTR, PABPC1L2A, PABPC1L2B, PANX1, PARD3, PCBD2, PCDH12, PCGF3, PCGF5, PCSK6, PDE4D, PDE8A, PDLIM5, PDPK1, PDZRN3, PERP, PHF8,
PHLPP2, PIK3CG, PITPNB, PITPNM3, PKD1, PLEKHA8, PLEKHG2, PLEKHM1, PMAIP1, PMP22, PNMA6A, POFUT2, POLI, POU3F1, PPARA, PPM1E, PPP1R3A, PPP4R3B, PRDM2, PRDM6, PRDX4, PRP4K, PRPF38A, PRR12, PRRC2C,
PSMA5, PTGES2, PTPRE, PTTG1IP, QKI, RAB11A, RAB14, RAB27B, RAB3D, RAB3IP, RAB4A, RAD51B, RASD2, RASGEF1A, RBM15B, RBM20, RFLNA, RFWD3, RGS9BP, RIMBP2, RIMOC1, RIPK1, RMND5A, RPL13, RPL26L1,
RPL28, RPRM, RPS23, RPS6KA2, RRAGD, RRN3, RUBCN, RUBCNL, SAMD4B, SAP130, SCN1A, SCN5A, SEC16A, SEC22C, SECISBP2L, SEMA6B, SETD1B, SFXN4, SH3TC2, SHISAL2B, SIPA1L3, SLC11A2, SLC15A3, SLC16A3, SLC22A15,
SLC23A3, SLC26A2, SLC30A8, SLC6A20, SLC7A11, SLC7A2, SLC9A8, SLU7, SMARCA2, SNIP1, SNX18, SNX8, SOBP, SORBS2, SORCS2, SOX11, SOX21, SPATA31C1, SPATA31C2, SPC25, SPN, SPOCK2, SPPL3, SPSB1, SSU72,
ST18, STAU2, STEAP2, STIM2, STIMATE, STK17A, STK4, STN1, STRADA, STS, STX4, STXBP5, SUGP2, SURF4, SWAP70, SYNJ2, SYS1, SZRD1, TASOR2, TBX1, TBX18, TCL1B, TEAD2, TENT4B, TET2,
TFCP2L1, TGM2, THSD4, TIAM1, TIGAR, TMCC1, TMCC2, TMED2, TMEM213, TMEM74B, TNFSF15, TNKS2, TNPO1, TOP2B, TPCN1, TPM3, TRAK1, TRAM1, TRIM14, TRIM66, TRIP13, TRMT11, TRPM6, TRPS1, TSC1,
TSPAN14, TST, TUBB3, TUT7, UACA, UAP1L1, UBE2QL1, UBXN4, UBXN7, UCK1, UNC5C, UNC80, UNKL, UPF3A, UQCC6, USP37, USP40, USP7, UTP25, VANGL1, VENTX, WDR4, WDR47, WDR5B, WDR77,
WIPF1, WIPF2, WNT5B, XPO4, YBX1, YTHDF3, ZBED1, ZBTB40, ZBTB44, ZBTB6, ZCCHC24, ZDHHC20, ZDHHC3, ZFR2, ZFTA, ZIC1, ZKSCAN3, ZMAT3, ZMIZ2, ZNF106, ZNF341, ZNF37A, ZNF398, ZNF460, ZNF562,
ZNF618, ZNF644, ZNF654, ZNF704, ZNF706, ZNF714, ZNF75A, ZNF805, ZNF829, ZNF862
